Organism: Arabidopsis thaliana
Source: AGRIS AtRegNet

DAP-seq targets, PMID 27203113 (979):
4CL1, ABAP1, ABCF4, ABCG21, ABCG40, ABCG7, ACO2, ACP1, ACR7, ACX1, ADT4, AGL34, AGL36, AGL90, AHP2, ALATS, ALD1, ALG10, ARFB1A, ARP, ARR3, ARR4, ASF1B, AT1G01115, AT1G02330,
AT1G03030, AT1G03070, AT1G04090, AT1G05020, AT1G05340, AT1G09010, AT1G09130, AT1G09750, AT1G10652, AT1G11362, AT1G12100, AT1G12120, AT1G12423, AT1G14770, AT1G15825, AT1G15830, AT1G16000, AT1G16445, AT1G17160, AT1G17400, AT1G17410, AT1G18090, AT1G18130, AT1G18720, AT1G19060,
AT1G19110, AT1G19190, AT1G19330, AT1G19480, AT1G19650, AT1G19840, AT1G19880, AT1G20100, AT1G20500, AT1G20720, AT1G20920, AT1G21960, AT1G22540, AT1G22600, AT1G23300, AT1G23330, AT1G23770, AT1G24290, AT1G25300, AT1G26330, AT1G26720, AT1G27050, AT1G27420, AT1G27580, AT1G29041,
AT1G29179, AT1G29560, AT1G29600, AT1G29630, AT1G30030, AT1G30680, AT1G30760, AT1G30780, AT1G31530, AT1G31760, AT1G31840, AT1G31850, AT1G32680, AT1G33950, AT1G34330, AT1G35120, AT1G35333, AT1G35480, AT1G35617, AT1G35630, AT1G35740, AT1G36050, AT1G36185, AT1G36190, AT1G36730,
AT1G36732, AT1G36740, AT1G36950, AT1G38149, AT1G41850, AT1G41855, AT1G42852, AT1G42960, AT1G43150, AT1G43330, AT1G43765, AT1G43766, AT1G43835, AT1G43845, AT1G44050, AT1G44820, AT1G45230, AT1G47465, AT1G47530, AT1G48010, AT1G48360, AT1G48580, AT1G49440, AT1G49450, AT1G51320,
AT1G51790, AT1G51810, AT1G51840, AT1G51970, AT1G52415, AT1G52565, AT1G52825, AT1G53440, AT1G54290, AT1G54950, AT1G56190, AT1G56605, AT1G58590, AT1G58643, AT1G59725, AT1G59780, AT1G59910, AT1G60020, AT1G60110, AT1G60410, AT1G61080, AT1G61353, AT1G64250, AT1G64270, AT1G64450,
AT1G64920, AT1G65985, AT1G66345, AT1G66450, AT1G66553, AT1G67130, AT1G68490, AT1G68500, AT1G68552, AT1G68860, AT1G69090, AT1G70270, AT1G70581, AT1G71460, AT1G73940, AT1G74070, AT1G74088, AT1G75150, AT1G76380, AT1G76630, AT1G76810, AT1G77620, AT1G77780, AT1G79950, AT1G80530,
AT2G01023, AT2G01820, AT2G02630, AT2G03410, AT2G03540, AT2G03958, AT2G04020, AT2G04090, AT2G04460, AT2G04925, AT2G05320, AT2G05590, AT2G06235, AT2G06410, AT2G06660, AT2G06760, AT2G07150, AT2G07155, AT2G07240, AT2G07250, AT2G07486, AT2G07490, AT2G07600, AT2G07765, AT2G10550,
AT2G11005, AT2G11010, AT2G11170, AT2G11190, AT2G11370, AT2G12557, AT2G13142, AT2G13463, AT2G13860, AT2G13890, AT2G14245, AT2G14500, AT2G14550, AT2G14840, AT2G14910, AT2G15150, AT2G15160, AT2G15318, AT2G15410, AT2G15420, AT2G16405, AT2G17110, AT2G18900, AT2G19320, AT2G19825,
AT2G20110, AT2G20250, AT2G20613, AT2G21630, AT2G21680, AT2G21850, AT2G22720, AT2G22790, AT2G23148, AT2G24320, AT2G24615, AT2G24693, AT2G24748, AT2G24970, AT2G25450, AT2G25670, AT2G25910, AT2G26610, AT2G29679, AT2G30550, AT2G30560, AT2G30720, AT2G31271, AT2G32040, AT2G32490,
AT2G34400, AT2G34800, AT2G34820, AT2G34910, AT2G36895, AT2G36950, AT2G37370, AT2G37580, AT2G37960, AT2G38152, AT2G38255, AT2G38590, AT2G38630, AT2G39750, AT2G39865, AT2G40520, AT2G40910, AT2G40920, AT2G41190, AT2G41830, AT2G41970, AT2G42050, AT2G43800, AT2G43865, AT2G44580,
AT2G44760, AT2G45610, AT2G45700, AT2G45870, AT2G48130, AT3G02670, AT3G02820, AT3G03852, AT3G04350, AT3G04890, AT3G05625, AT3G06340, AT3G06520, AT3G06770, AT3G06890, AT3G07580, AT3G07730, AT3G10040, AT3G11110, AT3G12170, AT3G13700, AT3G13882, AT3G14060, AT3G14670, AT3G14740,
AT3G14890, AT3G17340, AT3G17845, AT3G18360, AT3G19100, AT3G19690, AT3G20490, AT3G20760, AT3G21475, AT3G22133, AT3G23740, AT3G25670, AT3G27130, AT3G27210, AT3G27630, AT3G27640, AT3G28005, AT3G28010, AT3G28700, AT3G28925, AT3G28985, AT3G29075, AT3G29265, AT3G29300, AT3G29431,
AT3G29440, AT3G29572, AT3G29580, AT3G29610, AT3G29620, AT3G29760, AT3G29788, AT3G29805, AT3G29970, AT3G30122, AT3G30250, AT3G30380, AT3G30383, AT3G30400, AT3G30405, AT3G30455, AT3G30456, AT3G30590, AT3G30780, AT3G30859, AT3G31406, AT3G31960, AT3G32040, AT3G32130, AT3G32140,
AT3G32310, AT3G32389, AT3G32914, AT3G33055, AT3G33058, AT3G33172, AT3G41761, AT3G41979, AT3G42148, AT3G42240, AT3G42556, AT3G42646, AT3G42660, AT3G43830, AT3G43870, AT3G43880, AT3G44080, AT3G44326, AT3G44640, AT3G44805, AT3G44940, AT3G44950, AT3G45570, AT3G46700, AT3G47170,
AT3G47210, AT3G47580, AT3G48185, AT3G48490, AT3G48540, AT3G48980, AT3G49020, AT3G49210, AT3G49370, AT3G50320, AT3G50685, AT3G51632, AT3G52410, AT3G52630, AT3G53670, AT3G53680, AT3G53820, AT3G53850, AT3G54060, AT3G54740, AT3G55670, AT3G56810, AT3G56870, AT3G57740, AT3G59052,
AT3G59190, AT3G59610, AT3G59830, AT3G61020, AT3G61500, AT3G63390, AT4G00560, AT4G01020, AT4G01200, AT4G02055, AT4G02090, AT4G02900, AT4G03420, AT4G03950, AT4G04290, AT4G04293, AT4G04545, AT4G04880, AT4G05136, AT4G05510, AT4G06493, AT4G06494, AT4G06501, AT4G06530, AT4G06533,
AT4G06535, AT4G06616, AT4G06672, AT4G06700, AT4G06752, AT4G07315, AT4G07320, AT4G08078, AT4G08132, AT4G08190, AT4G08230, AT4G08347, AT4G08351, AT4G08406, AT4G08460, AT4G08485, AT4G08640, AT4G08657, AT4G08692, AT4G08720, AT4G08790, AT4G08800, AT4G08868, AT4G08874, AT4G08876,
AT4G08956, AT4G08990, AT4G09090, AT4G09100, AT4G09170, AT4G09313, AT4G09965, AT4G10750, AT4G10950, AT4G11800, AT4G11810, AT4G12917, AT4G12950, AT4G13690, AT4G14120, AT4G14620, AT4G14622, AT4G16141, AT4G17100, AT4G17540, AT4G17680, AT4G18255, AT4G18660, AT4G18670, AT4G19510,
AT4G19570, AT4G19590, AT4G19829, AT4G20230, AT4G20325, AT4G20790, AT4G21360, AT4G21570, AT4G21640, AT4G22217, AT4G22250, AT4G23520, AT4G23860, AT4G25150, AT4G26055, AT4G26555, AT4G26600, AT4G26965, AT4G27270, AT4G28000, AT4G28310, AT4G29000, AT4G29590, AT4G30230, AT4G32295,
AT4G34555, AT4G35030, AT4G35130, AT4G35150, AT4G35985, AT4G36130, AT4G36370, AT4G37030, AT4G37570, AT4G39240, AT4G39780, AT5G01250, AT5G02220, AT5G02330, AT5G02350, AT5G02480, AT5G04780, AT5G04810, AT5G05330, AT5G06590, AT5G10370, AT5G10390, AT5G10455, AT5G10910, AT5G12920,
AT5G13660, AT5G14020, AT5G14560, AT5G15060, AT5G15390, AT5G16100, AT5G16420, AT5G16740, AT5G18030, AT5G18037, AT5G18710, AT5G18720, AT5G18740, AT5G19720, AT5G19920, AT5G20840, AT5G20870, AT5G21535, AT5G23970, AT5G24155, AT5G24206, AT5G24460, AT5G24940, AT5G25280, AT5G25410,
AT5G25615, AT5G25820, AT5G25940, AT5G26670, AT5G26673, AT5G26730, AT5G26749, AT5G26830, AT5G27230, AT5G27340, AT5G27690, AT5G27870, AT5G27905, AT5G28230, AT5G28235, AT5G28465, AT5G28500, AT5G28535, AT5G28672, AT5G28845, AT5G28894, AT5G28970, AT5G29560, AT5G29624, AT5G30490,
AT5G30495, AT5G30532, AT5G30584, AT5G31804, AT5G33260, AT5G33390, AT5G33806, AT5G34847, AT5G34871, AT5G34900, AT5G34903, AT5G35118, AT5G35170, AT5G35337, AT5G35605, AT5G35610, AT5G35753, AT5G35860, AT5G35880, AT5G36010, AT5G36935, AT5G36937, AT5G37010, AT5G37017, AT5G37250,
AT5G37790, AT5G37940, AT5G38037, AT5G38096, AT5G38220, AT5G38870, AT5G38930, AT5G39200, AT5G39240, AT5G39245, AT5G39493, AT5G40000, AT5G40316, AT5G40460, AT5G40470, AT5G41310, AT5G41380, AT5G41860, AT5G42440, AT5G42720, AT5G43530, AT5G43640, AT5G44400, AT5G45580, AT5G46105,
AT5G47980, AT5G48900, AT5G48990, AT5G49120, AT5G49215, AT5G49700, AT5G49790, AT5G49920, AT5G50740, AT5G50930, AT5G51320, AT5G52220, AT5G52500, AT5G52950, AT5G54970, AT5G56310, AT5G59690, AT5G59900, AT5G59960, AT5G59990, AT5G60050, AT5G61865, AT5G62650, AT5G63270, AT5G63960,
AT5G64120, AT5G64380, AT5G64540, AT5G64910, AT5G65100, AT5G65180, AT5G65220, ATG8G, ATGLR1.2, ATIM, ATJ6, ATPK7, ATSYTF, ATXR6, AVA-P4, BAM3, BARD1, BCCP2, BETAG4, BGLU21, bHLH121, BLH6, BPC4, BRCA1, BRCA2(IV),
BRG2, BRG3, bZIP42, C/VIF2, CAT7, CAX1, CAX9, CCMH, CDKC;1, CDT1A, CHR17, CHX17, CIP1, CIPK4, CLC-E, CLE40, CNGC18, COBL11, COX10, CPK13, CPK24, CRF10, CRF4, CRS1, CTF18,
CTF7, CYCA3;1, CYCD1;1, CYCD4;1, CYCD4;2, CYCD5;1, CYP702A5, CYP705A4, CYP710A1, CYP71A16, CYP71B27, CYP71B32, CYP77A5P, CYP77A9, CYP83A1, CYP94B1, DDB1B, DDB2, DFL1, DGL, DIM1A, DOT4, DPB2, DRS1, DUF2,
DUT1, E2F1, EDS16, EHD2, ELC, ELF4-L3, emb1379, EMB1968, EMB2786, EMB2813, EMB2820, EMB3006, EMB3103, EMB3114, ERD7, ERF7, ETG1, EXL3, EXO70H3, FAB1B, FANCM, FAR5, FAS1, FBH2, FBL17,
FBS4, FD, FLA20, FLP1, FTA, FTSH12, GATA15, GATA16, GDU6, GGH3, GGPS2, GH9B1, GH9B6, GNA1, GR1, GSL09, GSTU12, GTE7, GTG2, HAG2, HAI1, HAT14, HAT3.1, HCA2, HCF208,
HCF243, HDA15, HEMA1, HMGB3, HMGB6, HOS15, HSFA3, HTA11, HTA9, HVA22K, IAA14, IBM1, ICK3, ICK6, ICU2, IDL5, IMPA-7, IMS2, IPT8, IRX15-L, JKD, KIS, KOM, KT2/3, LBD4,
LCR13, LCR36, LCR40, LIG1, LIG6, LIP1, LOG8, LON3, LPP2, LTI65, LURE1.3, MAD1, MAP65-5, MBF1C, MCM2, MCM3, MCM4, MCM5, MCM6, MCM8, MCM9, MED19A, MEE3, MET1, MGDC,
MIR405a, MIR405b, MIR405d, MKK7, MLO1, MMP, MOT2, MS3, MSH3, MSH6, MSH7, MSI2, MSI3, MSS1, MUG1, MYB104, MYB118, NAC3, NAF1, NdhT, NF-YB10, NFU4, NFXL2, NGA3, NHX5,
NIC3, NIG1, NRAMP5, NRT1.1, NRT2.7, NTRC, NUC, NUDT20, NUDT24, NUDT6, OFP3, ORC1A, ORC1B, ORC2, ORC3, ORC4, ORC6, OTP84, PAA2, PAO3, PCK2, PCN, PCNA1, PCNA2, PDE340,
PDK1, PERK14, PFD1, PFS2, PHT1;1, PHT1;3, PHT1;9, PHYD, PIPK10, PLA-I{beta]2, PLC8, PLL3, PLP8, PLT2, PMS1, POLA2, POLA3, POLD3, PRA1.G1, PRE5, PREP2, PSF1, PSF2, PTAC2, PUM15,
PYL7, RAD5, RAD52-1, RAD9, RAP2.1, RAP2.6, RBK2, RBR1, RECQI1, REF6, REN1, RGP4, RHL2, RLP31, RLP38, RLP52, RLT2, RMI1, RNR1, RNS1, RPA2, RPA32B, RPA70B, RPA70D, RPL,
RPS9, RRA1, RRTF1, RTFL21, RXF12, SADHU9-1, SARK, SCA3, SCPL9, SD2-5, SDG4, SERK4, SGR9, SKOR, SLD5, SNI1, SOS2, SRS, SSL4, SWEET6, SYP21, TAF5, TAR1, TBL26, TCP8,
TCP9, TI2, Tic22-III, TIL1, TIM23-1, TKPR2, TOPII, TOPP4, TSO2, TT10, TT2, TTN8, Tudor2, ty2, UBP21, UGT71C5, UGT85A3, UMAMIT41, UMAMIT45, UNE12, UVR3, VIP4, VPS2.1, WAKL1, XIC,
XIP1, YUC2, YY1, ZIFL2

Transcription factor: DEL2 (AT5G14960)
